# Duration of walks 874 raw

Organism: Homo sapiens
Source: Enrichr library UK Biobank GWAS v1
Set type: genes mapped to variants associated with a trait
Resource: https://www.ukbiobank.ac.uk/tag/gwas/

Genes (9):
ATP5MF-PTCD1, BEST3, BSN, EXOC4, KLHL13, MATK, MMS22L, RBFOX1, THRAP3
